Disease: atherosclerosis
Species: Xenopus laevis
Database: Alliance of Genome Resources disease annotations
Description: An arteriosclerotic cardiovascular disease that is characterized by the build-up of fatty material and calcium deposition in the arterial wall resulting in partial or complete occlusion of the arterial lumen. Disease is located within the tunica intima of large and small arteries.
Identifier: DOID:1936
Synonyms: ALP; Atherogenesis; ATHEROGENIC LIPOPROTEIN PHENOTYPE; ATHS
Parent terms: is a arteriosclerotic cardiovascular disease
Child terms with annotated genes: peripheral artery disease (21); aortic atherosclerosis (6); cerebral atherosclerosis (2)
Evidence codes: IEA electronic annotation

Associated genes (88):
- add1.L (adducin 1 L homeolog): implicated via orthology, IEA based on ADD1 (Hsa)
- add1.S (adducin 1 S homeolog): implicated via orthology, IEA based on ADD1 (Hsa)
- adipoq.L (adiponectin, C1Q and collagen domain containing L homeolog): implicated via orthology, IEA based on ADIPOQ (Hsa)
- adipoq.S (adiponectin, C1Q and collagen domain containing S homeolog): implicated via orthology, IEA based on ADIPOQ (Hsa)
- agxt2.L (alanine--glyoxylate aminotransferase 2 L homeolog): implicated via orthology, IEA based on AGXT2 (Hsa)
- agxt2.S (alanine--glyoxylate aminotransferase 2 S homeolog): implicated via orthology, IEA based on AGXT2 (Hsa)
- apoa1.L (apolipoprotein A-I L homeolog): implicated via orthology, IEA based on APOA1 (Hsa)
- apoa1.S (apolipoprotein A-I S homeolog): implicated via orthology, IEA based on APOA1 (Hsa)
- apoe.L (apolipoprotein E L homeolog): implicated via orthology, IEA based on APOE (Hsa)
- apoe.S (apolipoprotein E S homeolog): implicated via orthology, IEA based on APOE (Hsa)
- casr.S (calcium-sensing receptor S homeolog): marker via orthology, IEA based on CASR (Hsa)
- ccn1.L (cellular communication network factor 1 L homeolog): marker via orthology, IEA based on CCN1 (Hsa)
- ccn1.S (cellular communication network factor 1 S homeolog): marker via orthology, IEA based on CCN1 (Hsa)
- cd40lg.L (CD40 ligand (TNF superfamily, member 5, hyper-IgM syndrome) L homeolog): marker via orthology, IEA based on CD40LG (Hsa)
- cd40lg.S (CD40 ligand (TNF superfamily, member 5, hyper-IgM syndrome) S homeolog): marker via orthology, IEA based on CD40LG (Hsa)
- clu.L (clusterin L homeolog): implicated via orthology, IEA based on CLU (Hsa)
- col4a2.L (collagen, type IV, alpha 2 L homeolog): implicated via orthology, IEA based on COL4A2 (Hsa)
- col4a2.S (collagen, type IV, alpha 2 S homeolog): implicated via orthology, IEA based on COL4A2 (Hsa)
- cpe.L (carboxypeptidase E L homeolog): marker via orthology, IEA based on CPE (Hsa)
- cpe.S (carboxypeptidase E S homeolog): marker via orthology, IEA based on CPE (Hsa)
- crp.2.L (C-reactive protein, pentraxin-related, gene 2 L homeolog): marker via orthology, IEA based on CRP (Hsa)
- crp.2.S (C-reactive protein, pentraxin-related, gene 2 S homeolog): marker via orthology, IEA based on CRP (Hsa)
- crp.4.L (C-reactive protein, pentraxin-related, gene 4 L homeolog): marker via orthology, IEA based on CRP (Hsa)
- crp.L (C-reactive protein, pentraxin-related L homeolog): marker via orthology, IEA based on CRP (Hsa)
- csf1.S (colony stimulating factor-1 S homeolog): marker via orthology, IEA based on CSF1 (Hsa)
- dab2ip.L (DAB2 interacting protein L homeolog): marker via orthology, IEA based on DAB2IP (Hsa)
- dab2ip.S (DAB2 interacting protein S homeolog): marker via orthology, IEA based on DAB2IP (Hsa)
- fto.L (FTO alpha-ketoglutarate dependent dioxygenase L homeolog): implicated via orthology, IEA based on FTO (Hsa)
- glul.L (glutamate-ammonia ligase L homeolog): marker via orthology, IEA based on GLUL (Hsa)
- glul.S (glutamate-ammonia ligase S homeolog): marker via orthology, IEA based on GLUL (Hsa)
- gpx3.L (glutathione peroxidase 3 L homeolog): marker via orthology, IEA based on GPX3 (Hsa)
- gpx3.S (glutathione peroxidase 3 S homeolog): marker via orthology, IEA based on GPX3 (Hsa)
- grn.L (granulin L homeolog): marker via orthology, IEA based on GRN (Hsa)
- hnrnpc.L (heterogeneous nuclear ribonucleoprotein C (C1/C2) L homeolog): marker via orthology, IEA based on HNRNPC (Hsa)
- hnrnpc.S (heterogeneous nuclear ribonucleoprotein C (C1/C2) S homeolog): marker via orthology, IEA based on HNRNPC (Hsa)
- hrg.L (histidine rich glycoprotein L homeolog): marker via orthology, IEA based on HRG (Hsa)
- hspa1a.L (heat shock protein family A (Hsp70) member 1A L homeolog): marker via orthology, IEA based on HSPA1A (Hsa)
- hspa1a.S (heat shock protein family A (Hsp70) member 1A S homeolog): marker via orthology, IEA based on HSPA1A (Hsa)
- ikzf3.L (IKAROS family zinc finger 3 L homeolog): implicated via orthology, IEA based on IKZF3 (Hsa)
- ikzf3.S (IKAROS family zinc finger 3 S homeolog): implicated via orthology, IEA based on IKZF3 (Hsa)
- itln1.L (intelectin 1 L homeolog): marker via orthology, IEA based on ITLN1 (Hsa)
- kmt2d.L (lysine methyltransferase 2D L homeolog): marker via orthology, IEA based on KMT2D (Hsa)
- kmt2d.S (lysine methyltransferase 2D S homeolog): marker via orthology, IEA based on KMT2D (Hsa)
- lsm4.L (LSM4 homolog, U6 small nuclear RNA and mRNA degradation associated L homeolog): marker via orthology, IEA based on LSM4 (Hsa)
- lsm4.S (LSM4 homolog, U6 small nuclear RNA and mRNA degradation associated S homeolog): marker via orthology, IEA based on LSM4 (Hsa)
- mmp1.L (matrix metallopeptidase 1 L homeolog): implicated via orthology, IEA based on MMP1 (Hsa)
- mmp1.S (matrix metallopeptidase 1 S homeolog): implicated via orthology, IEA based on MMP1 (Hsa)
- mmp9.2.L (matrix metallopeptidase 9 gene 2 L homeolog): marker via orthology, IEA based on MMP9 (Hsa)
- mmp9.2.S (matrix metallopeptidase 9 gene 2 S homeolog): marker via orthology, IEA based on MMP9 (Hsa)
- mmp9.S (matrix metallopeptidase 9 gene 1 S homeolog): marker via orthology, IEA based on MMP9 (Hsa)
- mrpl45.L (mitochondrial ribosomal protein L45 L homeolog): marker via orthology, IEA based on MRPL45 (Hsa)
- mthfr.L (methylenetetrahydrofolate reductase (NAD(P)H) L homeolog): implicated via orthology, IEA based on MTHFR (Hsa)
- mthfr.S (methylenetetrahydrofolate reductase (NAD(P)H) S homeolog): implicated via orthology, IEA based on MTHFR (Hsa)
- ngf.L (nerve growth factor L homeolog): marker via orthology, IEA based on NGF (Hsa)
- ngf.S (nerve growth factor S homeolog): marker via orthology, IEA based on NGF (Hsa)
- ngfr.L (nerve growth factor receptor L homeolog): marker via orthology, IEA based on NGFR (Hsa)
- ngfr.S (nerve growth factor receptor S homeolog): marker via orthology, IEA based on NGFR (Hsa)
- nono.L (non-POU domain containing, octamer binding L homeolog): marker via orthology, IEA based on NONO (Hsa)
- nos3.L (nitric oxide synthase 3 L homeolog): implicated via orthology, IEA based on NOS3 (Hsa)
- nppb.L (natriuretic peptide B L homeolog): implicated via orthology, IEA based on NPPB (Hsa) | marker via orthology, IEA based on NPPB (Hsa)
- nppb.S (natriuretic peptide B S homeolog): marker via orthology, IEA based on NPPB (Hsa) | implicated via orthology, IEA based on NPPB (Hsa)
- pcsk5.L (proprotein convertase subtilisin/kexin type 5 L homeolog): marker via orthology, IEA based on PCSK5 (Hsa)
- pcsk5.S (proprotein convertase subtilisin/kexin type 5 S homeolog): marker via orthology, IEA based on PCSK5 (Hsa)
- pdgfd.L (platelet derived growth factor D L homeolog): marker via orthology, IEA based on PDGFD (Hsa)
- pdgfd.S (platelet derived growth factor D S homeolog): marker via orthology, IEA based on PDGFD (Hsa)
- pecam1.L (platelet and endothelial cell adhesion molecule 1 L homeolog): marker via orthology, IEA based on PECAM1 (Hsa)
- pecam1.S (platelet and endothelial cell adhesion molecule 1 S homeolog): marker via orthology, IEA based on PECAM1 (Hsa)
- phactr1.L (phosphatase and actin regulator 1 L homeolog): implicated via orthology, IEA based on PHACTR1 (Hsa)
- phactr1.S (phosphatase and actin regulator 1 S homeolog): implicated via orthology, IEA based on PHACTR1 (Hsa)
- pla2g7.L (phospholipase A2 group VII L homeolog): implicated via orthology, IEA based on PLA2G7 (Hsa)
- pltp.L (phospholipid transfer protein L homeolog): marker via orthology, IEA based on PLTP (Hsa)
- pltp.S (phospholipid transfer protein S homeolog): marker via orthology, IEA based on PLTP (Hsa)
- ptges3.L (prostaglandin E synthase 3 L homeolog): marker via orthology, IEA based on PTGES3 (Hsa)
- ptges3.S (prostaglandin E synthase 3 S homeolog): marker via orthology, IEA based on PTGES3 (Hsa)
- ptgis.L (prostaglandin I2 (prostacyclin) synthase L homeolog): marker via orthology, IEA based on PTGIS (Hsa)
- rbp4.L (retinol binding protein 4 L homeolog): marker via orthology, IEA based on RBP4 (Hsa)
- rbp4.S (retinol binding protein 4 S homeolog): marker via orthology, IEA based on RBP4 (Hsa)
- sergef.L (secretion regulating guanine nucleotide exchange factor L homeolog): marker via orthology, IEA based on SERGEF (Hsa)
- sirt1.L (sirtuin 1 L homeolog): marker via orthology, IEA based on SIRT1 (Hsa)
- sirt1.S (sirtuin 1 S homeolog): marker via orthology, IEA based on SIRT1 (Hsa)
- stau1.L (staufen double-stranded RNA binding protein 1 L homeolog): marker via orthology, IEA based on STAU1 (Hsa)
- stau1.S (staufen double-stranded RNA binding protein 1 S homeolog): marker via orthology, IEA based on STAU1 (Hsa)
- ubr1.L (ubiquitin protein ligase E3 component n-recognin 1 L homeolog): marker via orthology, IEA based on UBR1 (Hsa)
- vim.2.L (vimentin, gene 2 L homeolog): implicated via orthology, IEA based on VIM (Hsa)
- vim.L (vimentin L homeolog): implicated via orthology, IEA based on VIM (Hsa)
- vim.S (vimentin S homeolog): implicated via orthology, IEA based on VIM (Hsa)
- wiz.L (widely interspaced zinc finger motifs L homeolog): marker via orthology, IEA based on WIZ (Hsa)
- wiz.S (widely interspaced zinc finger motifs S homeolog): marker via orthology, IEA based on WIZ (Hsa)

Further genes annotated to more specific terms (21):
abca1.L, abca1.S, b2m.L, b2m.S, edn1.L, edn1.S, kalrn.L, kalrn.S, myocd.L, myocd.S, npy.L, npy.S, npy2r.L, npy2r.S, npy2rl.S, npy5r.L, npy5r.S, p2ry12.L, p2ry12.S, serpine1.L, serpine1.S
